Pathway: Bmp signaling pathway (BMP-MAD)
Species: Drosophila melanogaster
Database: FlyBase signaling pathways
Identifier: FBgg0001086
Child terms with annotated genes: Bmp signaling pathway core components (BMP-C) (11); Positive regulators of bmp signaling pathway (BMP-P) (21); Negative regulators of bmp signaling pathway (BMP-N) (41)

Bmp signaling pathway core components (BMP-C) (11):
- dpp (decapentaplegic)
- gbb (glass bottom boat)
- Mad (Mothers against dpp)
- mav (maverick)
- Med (Medea)
- put (punt)
- sax (saxophone)
- scw (screw)
- shn (schnurri)
- tkv (thickveins)
- wit (wishful thinking)

Positive regulators of bmp signaling pathway (BMP-P) (21):
cbt cmpy cv cv-2 cv-d dally faf Gli I-2 lili Lis-1 lqf magu NiPp1 nord Ote Pngl sog srw tld tok

Negative regulators of bmp signaling pathway (BMP-N) (41):
- Adar (Adenosine deaminase acting on RNA)
- anchor (anchor)
- brk (brinker)
- CG3632 (uncharacterized protein)
- cmpy (crimpy)
- Cul2 (Cullin 2)
- cv (crossveinless)
- Dad (Daughters against dpp)
- Dd (Dullard)
- eIF4A (eukaryotic translation initiation factor 4A)
- flw (flapwing)
- Fs (Follistatin)
- fu (fused)
- fuss (fussel)
- hiw (highwire)
- IntS8 (Integrator 8)
- IntS9 (Integrator 9)
- kek5 (kekkon 5)
- Lpin (Lipin)
- ltl (larval translucida)
- MAN1 (MAN1)
- mir-958 (mir-958 stem loop)
- mir-ban (bantam)
- nmo (nemo)
- nord (nord)
- omd (oocyte maintenance defects)
- Pp1-13C (Protein phosphatase 1 at 13C)
- Pp1-87B (Protein phosphatase 1 at 87B)
- Pp1alpha-96A (Protein phosphatase 1alpha at 96A)
- PRL-1 (PRL-1 phosphatase)
- S6KL (S6 Kinase Like)
- sgg (shaggy)
- Smurf (SMAD specific E3 ubiquitin protein ligase)
- Snoo (Sno oncogene)
- sog (short gastrulation)
- spartin (spartin)
- spict (spichthyin)
- spin (spinster)
- Tao (Tao)
- tsg (twisted gastrulation)
- Ube3a (Ubiquitin protein ligase E3A)
